Kohlschutter-Tonz syndrome
Homo sapiens, Rat Genome Database disease ontology annotations

A syndrome characterized by severe global developmental delay, early-onset intractable seizures, spasticity, and amelogenesis imperfecta that has material basis in homozygous or compound heterozygous mutation in ROGDI on chromosome 16p13.3.

Identifier: DOID:0111668
Synonyms: amelocerebrohypohidrotic syndrome; epilepsy and yellow teeth; epilepsy-dementia-amelogenesis imperfecta; epilepsy-dementia-amelogenesis imperfecta syndrome; epilepsy, dementia, and amelogenesis imperfecta; Kohlschutter's syndrome
Parent terms: is a autosomal recessive disease; is a dementia; is a epilepsy; is a amelogenesis imperfecta; is a syndrome
Evidence codes: EXP inferred from experiment; IAGP association of genotype and phenotype; ISS sequence or structural similarity

Genes annotated directly (1):
- ROGDI (rogdi atypical leucine zipper): EXP from CTD; IAGP from ClinVar; IAGP from OMIM; 9 more
